# LASW1393

Organism: Homo sapiens
Source: DGIdb

Targets (4):
- JAK1 (Janus kinase 1): inhibitor; GuideToPharmacology
- JAK2 (Janus kinase 2): inhibitor; GuideToPharmacology
- JAK3 (Janus kinase 3): inhibitor; GuideToPharmacology
- TYK2 (tyrosine kinase 2): inhibitor; GuideToPharmacology
